# sensitive to beta-glucanase

Organism: Schizosaccharomyces pombe
Source: PomBase single-locus phenotype annotations

A phenotype observed in the vegetative growth phase of the life cycle in which cells show increased sensitivity to one or more enzymes that degrades cell wall polysaccharides by hydrolyzing beta-glucan linkages. Cells stop growing (and may die) at a concentration of such enzymes that allows wild type cells to grow.

Genes whose perturbation gives this phenotype (15):
- ags1 (cell wall alpha-1,3-glucan synthase Ags1): mok1-664 (amino_acid_mutation, Not assayed or wild type, cell growth assay) PMID:10087262; ags1-1 (nucleotide_mutation, Not assayed or wild type, cell growth assay) PMID:9689051
- apm1 (AP-1 complex subunit mu): apm1delta (deletion, cell growth assay) PMID:15047861
- cdc7 (serine/threonine protein kinase SIN pathway Cdc7): cdc7-24 (unknown, Not assayed or wild type, cell growth assay) PMID:12242222
- hmg1 (3-hydroxy-3-methylglutaryl-CoA reductase Hmg1): hmg1-1 (partial_amino_acid_deletion, Not assayed or wild type, cell growth assay) PMID:19486165
- its8 (pig-N family GPI synthesis protein): its8-1 (amino_acid_mutation, Not assayed or wild type, cell growth assay) PMID:11297516
- kin1 (MARK/PAR-1 kinase Kin1): kin1::LEU2 (disruption, Not assayed or wild type, Substance quantification) PMID:2236039
- ksg1 (serine/threonine protein kinase Ksg1): ksg1+ (wild_type, Overexpression, cell growth assay) PMID:14625898
- mkh1 (MEK kinase (MEKK) Mkh1): mkh1delta (deletion, cell growth assay) PMID:9199286; mkh1delta (deletion, cell growth assay) PMID:10591634
- pab1 (serine/threonine protein phosphatase PP2A regulatory subunit B-55 Pab1): pab1::ura4+ (disruption, Not assayed or wild type, cell growth assay) PMID:9078365
- pck2 (protein kinase C Pck2): pck2delta (deletion, cell growth assay) PMID:9199286; pck2delta (deletion, cell growth assay) PMID:14625898; pck2delta (deletion, cell growth assay) PMID:8943330; 3 more
- pek1 (MAP kinase kinase Pek1): pek1delta (deletion, cell growth assay) PMID:10591634
- pmk1 (MAP kinase Pmk1): pmk1delta (deletion, cell growth assay) PMID:20164182; pmk1delta (deletion, cell growth assay) PMID:19037094; pmk1delta (deletion, cell growth assay) PMID:8943330; 3 more
- rga4 (Rho-type GTPase-activating protein Rga4): rga4delta (deletion, cell growth assay) PMID:20164182
- rgf1 (RhoGEF family guanine nucleotide exchange factor Rgf1): rgf1delta (deletion, cell growth assay) PMID:19037094
- rho2 (Rho family GTPase Rho2): rho2delta (deletion, cell growth assay) PMID:9405296

Identifier: FYPO:0002720
Synonyms: hypersensitive to beta-glucanase; sensitive to beta-glucanase during vegetative growth
Parent terms: is a sensitive to cell wall-degrading enzymes
